ARL2BP
Homo sapiens, miEAA, NPInter precursor

microRNAs (3):
- hsa-mir-206
- hsa-mir-181c
- hsa-mir-181d
